# hsa-miR-216b-5p

Organism: Homo sapiens
Source: ENCORI (starBase), predicted sites supported by Argonaute CLIP-seq

Targets (1125):
RHOT1, JRKL, DDX5, LMTK2, EEIG1, GCLC, ARF3, THEM4, MTPN, SMIM30, TOMM6, GLYR1, MFN1, PHF20, DCTD, NKAPD1, PSMD6, JADE1, TNRC6B, SV2B, CCNDBP1, CDKL2, NCAPD2, ZNF644, SKA2,
MBD4, TBCC, SLC2A3, GNG4, RIF1, TBC1D15, CYB561, CRKL, HINT1, ZNF260, PARP14, LIG3, RPL27A, RAD23B, PFKFB3, SLC4A7, FLI1, LRRC57, WSB1, LRRC58, UBE2K, RNF144A, NMD3, AREL1, NKTR,
DCAF17, SNX19, OTUD7B, ZKSCAN1, RAB3GAP1, PRKAA2, MBNL2, BPNT2, MTMR3, SENP5, BAG2, SECISBP2L, POFUT1, RAB3D, TAF15, YWHAG, LPP, MYL12A, GRPEL2, RELL1, TMCO1, MED22, CCNT2, MRGBP, MDFIC,
YWHAB, SDE2, GPAM, XRRA1, BLCAP, GATAD2B, SRPRB, TGFBR1, MAVS, ATP8B1, SERPINB8, GRM5, CASK, CNOT4, SLC44A1, CRY2, DST, MYCT1, LETM1, ZNF318, PPME1, PTCD3, CSNK1D, TMEM41B, GNG12,
ANGPTL2, RFX7, HAPSTR1, ABLIM1, NR5A2, HYCC2, HOXD13, SNRNP48, SETD7, IQGAP1, NFYB, CIC, POLE, INTS14, ZBTB21, OXR1, KIF3B, EMC1, AMMECR1L, ADARB1, EMP1, STAM, PGM2L1, CDK8, FAM241A,
MATR3, ERCC8, NUP153, CSNK1G1, ZNF28, SEL1L, RXRA, BICD2, FDFT1, HNRNPD, TSR1, FLNB, FOXN3, KIAA1191, MPZL1, SEPTIN7, DIP2B, ZDHHC9, MCM4, PECAM1, TGFBR2, SP1, HP1BP3, ARPC5, MIGA1,
SLC33A1, SFN, RAB5B, THAP6, DDIT3, SNTB2, FAM199X, MARK2, SORBS2, ATP9A, SLC6A6, LPGAT1, PLN, MED23, GAD1, ABCE1, SLC7A1, RBBP6, TFRC, HINT3, RAB21, BECN1, CCT3, KLHL8, MTDH,
SSH2, DCUN1D4, PSIP1, KCTD12, REEP5, ZNF24, TM9SF3, FEZ2, ARL1, GTF2I, LBR, UBR1, CCNL2, SPATA2, MARCKS, PHF10, RFX3, SEPHS2, CCNC, EEF2K, ZKSCAN8, TMCC1, MFHAS1, MRTO4, STEAP3,
EXOC8, SMAD3, YIPF5, SHOC2, GRHL2, JAG2, FAM3C, ARHGAP5, GAA, PI4K2B, ZFP36L2, PSMD11, DYRK2, CNOT6, SFXN1, ZBTB10, STK40, ZEB1, S100PBP, HDAC3, ZDHHC7, CHMP4B, KDM5A, LAMA5, ALPP,
CADM2, FBXO8, SIPA1L3, ZNF207, PABIR2, SCAF8, ATP7A, DNAJB12, SLC30A4, VPS13C, DMXL2, HNRNPUL2, ZNF264, AUP1, SLC7A2, AL365205.1, FBXL20, TMEM38B, ZNF253, ZMYND11, TCF7L2, TBC1D9B, CD200R1, ITPRIP, KIAA1958,
CYP3A5, RALGAPB, SLC30A1, LCOR, MAN2A1, MLEC, CAV2, MME, TMEM167A, ZNF148, MAN2A2, FAM13A, GDI2, MTCL1, EHMT1, PLXND1, CCDC6, PPP2CB, EXOC5, RNF217, CNIH1, GNS, MBTD1, COMMD8, AZIN1,
TMEM245, CDK6, DCAF6, PPP2R1B, TAOK1, BCL11B, CDC7, ARMCX4, LDLRAD4, ZDHHC2, IPO8, BTN2A1, PPP3R1, ALG11, PLXNA1, CALR, UBN1, AKT1S1, DDX3X, USP37, LRRC36, CALM1, PPM1B, RNF41, MRPS14,
SYPL1, MKRN1, OTUD1, UBQLN1, HTT, PPT1, RAB22A, EML4, HDGF, FDPS, BUB3, SKIL, PHLPP2, RC3H1, TRIM37, UNC13B, PLCL1, RPS6KB1, SPIN4, ITGB8, SLC22A23, TENT5A, DZIP3, GNL3L, EPS15,
POU2F1, ADSS2, UBA6, ARHGAP12, SRSF6, PHAX, SCD, SLC16A1, GABRA1, ZBTB1, DARS1, BRD7, SELENOS, PPP1R8, HELZ, PEX26, TRA2A, H2AC6, ITGA2, API5, UBE2G1, GRK3, KIF1B, TMEM33, HS3ST3B1,
PDIK1L, KIF21A, SLC25A26, MMGT1, IER3IP1, PRELID3B, KLHL15, PCLAF, PLOD1, RERE, EFR3A, C1QL3, SIRT5, CD47, MIMS2, SOX5, GPBP1L1, NEK6, GPSM2, TOMM20, CPSF6, CPEB3, ERLIN1, STAT5B, GABARAPL1,
MEF2A, MAP3K1, PELI2, SIK2, DDX39A, VPS36, MTREX, BRD3, KRIT1, MYO9A, RAB8A, APPL1, BCL9, CRBN, WDR1, KNOP1, MAP1B, DPYSL2, TNPO1, SPATS2, GATA4, NUP58, KHDC4, WBP11, VCPIP1,
BCL2L11, SPCS3, CALU, ITSN1, FNIP1, EIF4A2, LARP1, RALGAPA1, DBT, ZNF263, ACOX1, TMEM161B, NPR3, ATP11B, DCBLD2, CTSB, CCT6A, PRRG4, ZNF189, AC116366.1, ZNF273, SLC39A14, ZBTB38, CPEB2, NFIB,
GNB4, LSM12, COL6A1, MGAT4A, NUDT19, MEX3B, MDM4, NCOR2, CSNK2A1, TRAK2, CHERP, FN1, DDHD2, SMAD5, HNRNPM, IKZF5, CUL4B, KLHL24, CHLSN, ADAR, PTPN12, SEPTIN11, RPL7L1, UHRF2, ANGEL2,
SEC62, CUL5, NFIA, EDEM1, CREBL2, TENT4B, ATAD2B, PPP6R3, ERO1A, RABGAP1L, ATP11A, RAB8B, NIPBL, CAP1, ZFR, LZTFL1, ERLIN2, IGF2BP3, ATRNL1, ATL3, PRKACB, CPOX, PARP1, TMBIM6, BAZ2A,
PRPF38B, YEATS2, BICC1, SEC61G, ZNF652, RBM47, ZNF714, GOLGB1, ZNF680, PCNX1, AFP, STXBP3, GPD1L, SLC9A6, EFCAB14, SCD5, RSU1, TGIF1, ZNF275, BEX3, UBXN7, THAP1, TNFRSF10B, ATP1B3, YIPF6,
PSMB2, NUP43, SSX2IP, RDX, PLEKHA3, IGF2BP2, KLHL42, SEZ6L, MPHOSPH6, CCAR1, NIBAN1, ZC3H4, RCL1, PSME3, RBM24, ANP32B, UBE2D3, ZDHHC17, MLLT1, SCN2A, SETD5, FIS1, PTTG1IP, NLK, HNRNPA1,
PRKAB2, CDK4, PRDX6, MAPRE1, RAB1A, SRSF2, LONP2, PDZD11, APP, FGFR1, PDE3A, RAP1B, MESD, PATZ1, WDFY1, PRKCH, ANKRD52, MOSMO, SELENOW, RPS6KA3, WSB2, MEF2D, ARHGAP1, ENAH, MRPS25,
ONECUT2, RPL39, UTP25, PPP2R5C, DCTPP1, FAS, STYX, COL4A2, PRNP, ACTR10, ITGAV, YOD1, TMEM170B, ZFC3H1, LPCAT1, ZNF783, BCAS2, SGK1, SLC25A24, ZBTB34, VPS41, TMC5, PLEKHA1, PPP1CC, HELLS,
JAZF1, PARK7, ZNF317, FGFBP3, RAB11FIP3, DPH3, PALLD, HS2ST1, OPN3, CLIC4, ZNF445, ATXN7L1, SOWAHC, PNN, PVR, IDI1, SLC4A10, BAHD1, FBXO34, NADK2, TNPO2, EDIL3, GCNT2, ATAD2, MAP3K21,
PODXL, RAB2A, ZNF146, ANAPC13, USP53, ASH1L, SIX4, E2F4, OXNAD1, CIAO2A, KCTD10, EIF2S1, AMD1, ATXN1, TAF8, NUP155, TEX2, CEMIP, KMT5B, TXNIP, PRKAR1A, SIKE1, HIPK2, BRAF, LYRM7,
TXNRD1, LRRC8B, KPNA1, DLST, BOD1L1, MACROH2A1, DROSHA, DDHD1, APLP2, KDM6B, ELF1, UBE2V1, PUM1, RMI2, PEG10, GGCT, XIAP, CAVIN1, CYBRD1, ELAPOR2, AMOT, RBM12, RRAGD, C9orf40, PAFAH1B1,
UBFD1, ZC3H13, OSGIN2, MGA, NMT1, FBXL5, CUL4A, CGGBP1, AQP4, ZNF37A, ZNF664, POLR2K, SELENOI, DVL2, TGFBR3, AAK1, NPNT, PROX1, IGF2BP1, TBL1X, NUP54, DENND5B, STRIP2, IRF2BP2, GRIA2,
MAPK14, LSM4, ACSL4, HAT1, MCF2L, MTFR1, PTPN1, ZNF217, ATP2B1, OTUD4, ATP6V1C1, RPE, FCF1, AGPAT5, ERC1, ERBIN, MMACHC, VPS26A, CCL22, CNOT6L, RABGGTB, MAP4, RAD21, ECT2, JUN,
PEA15, ALB, CDK17, ADIPOR1, RETREG2, KLF12, RBM18, NFAT5, ZNF33A, MYCBP, SIPA1L1, RND3, TRAPPC14, TERF1, PSMA6, MRPL19, GORASP2, NR3C1, DYRK1A, ZNF710, LASP1, ARFGEF2, SLAIN2, NUCKS1, EPC1,
ZWINT, IFNGR1, DCAF7, ETNK1, IER5, CRIM1, SGPP1, CACNB2, PPP4R2, ICAM1, MAP3K2, STX6, TEAD1, TDG, PEX11B, ARL6IP1, CNTN1, TIMM23, TMTC3, STIMATE, NIPA1, HMGXB4, CAMK2D, KDM3A, COPS8,
ZNF304, STXBP4, EXOSC9, LMOD2, STOM, HIPK1, DNAJB9, INO80D, DIXDC1, GPCPD1, NNT, CLK4, AR, SLC25A36, FOXK1, ZCCHC8, PDIA6, SRSF10, CCNT1, SLC35B4, MPLKIP, TM4SF1, PRLR, DUSP10, MPHOSPH9,
TMX3, GALNT1, YTHDF1, UBE2V2, RAB14, MIEF1, PI15, AC132217.2, ZFAND6, SDHD, TRIM4, SHPRH, WASL, ZIC5, BNIP3L, MMS22L, USP24, HTR2A, G3BP1, AL121594.1, CLDN12, SLC39A1, KATNAL1, ADAMTS9, SMC5,
ADRB2, NPHP3, RAB11A, AUTS2, B4GALT5, MAPK1, TBC1D2B, TUG1, VAV2, NIPSNAP2, AL358472.7, SLC1A2, CPNE3, FGF12, CAMTA1, CLGN, HSPA13, STX16, EI24, ZBTB11, HMGN4, FADS1, ENTPD7, ABL2, SLC11A2,
ZBTB41, ANXA11, TMEM106B, METAP2, EPB41L3, LIN7C, SH2B3, SOCS6, SOCS3, CCNJ, GPR180, TRIM44, CDC73, CCDC28A, MAP2, RAB18, PGM3, MAML1, ZBTB7A, TMED2, MNT, FGF2, CBL, PNPO, ZNF518A,
CERT1, ELP1, ZFHX4, MIDEAS, CD44, POLR1F, PNRC1, KLF9, NTRK3, KCTD15, SLC1A3, TVP23C, PAICS, RELCH, DESI2, UTP14C, EIF2S3, LMNB2, VIM, NUDT15, TPM4, STX12, MED13, SPPL3, RAP2B,
CBX5, SAR1B, PAN3, CTH, ARID1A, STRAP, PAK2, GCC2, HMGA2, HLF, HHIP, XPO6, MEX3C, SDCBP, COXFA4, ZNF106, DTL, CFAP298, DDX21, SMAD7, RPP14, SLC26A2, SMG1, LRIF1, ARMCX5,
ZFAND3, TRIM65, TCAF1, ADAM19, WAPL, EIF1AD, SLC25A43, SC5D, CAMKK2, MFAP3L, CD36, PGRMC1, STEAP2, HTD2, GLO1, KDM4B, ZBTB4, EIF4B, LAT2, PURB, DAZAP1, ITCH, NFYA, ABCA1, MAPK1IP1L,
RAP2A, RAB33B, SLC39A6, MTX3, SERBP1, NTRK2, ZFX, KMT2C, SLC35F1, KHNYN, PRCP, DCAF12, KIAA1549, ARPP19, BRI3, KBTBD8, MAGT1, FNDC3A, NRP1, MCFD2, TMUB2, NHLRC3, PAK3, TKT, ENDOD1,
TTLL7, TRIOBP, DOK6, PEDS1-UBE2V1, TPT1, DTX3L, TP53I11, NAA50, REEP3, OTULIN, IRF4, SYNPO, SDAD1, XPO1, OXSR1, EMC2, TMEM14C, CHML, PRKCE, ITPRIPL2, KHDRBS1, LRP12, NUDCD1, RALY, GPR137B,
SDHA, TFCP2, NDFIP2, IGF2, ELOVL5, C1GALT1, CREB3L2, AP5M1, TRIP11, DOCK4, TRIAP1, STK17B, NAMPT, SLC4A8, ENC1, NACC1, HSPA2, PAM, PANK1, PPM1A, USO1, SHC1, GAS7, GUCY1A2, CYTH3,
LNPEP, ZBTB44, MAGEF1, ATXN7L3, RNF141, HS3ST2, SF3B3, TFAP2C, TOB2, HNRNPA2B1, NF2, UBR2, BCL2, ZFP91, CAMSAP2, SPTY2D1, C5orf22, NCKAP1, BCAT1, RUNX1T1, MYLIP, TCF4, RBBP4, KMT2D, ELAVL2,
CASC3, SERTAD4, TOR1AIP2, KLHL31, SERPINB9, CCDC43, AFF1, CDYL2, TMED8, CNN2, LITAF, CUX1, DLC1, NONO, GPBP1, PEAK1, SDC1, FOSL1, ZNF521, CLCC1, ACTB, RGMB, NAA15, PPIH, GOLPH3L,
ADIPOR2, SMC4, PPP1CB, MBD1, STAG1, RAD50, MBP, PGR, DIO2, LAMC1, USP38, SS18, RBM15B, ATP2B4, OSBPL8, CBR4, ATP2B2, LONRF2, TP53INP1, ZNRF2, VGLL4, CHKA, MAN1A1, CLIP3, PKN2,
APBB2, METTL21A, INHBE, RRM1, PSMD10, KCNAB2, HACD3, PIGF, CMPK1, KLF15, CCDC47, EZH1, RAC1, RBM39, FAM20B, CYB5B, PSMA5, LTA4H, PSME1, PRKAA1, MTAP, RSBN1, DCAF16, MRPS16, SAMD4B,
SRGAP1, RTN3, MEPCE, MXI1, TVP23B, EPHA5, DRAM1, CHAF1A, SLC35E3, TIMM10B, PLEKHH3, NCOA3, UBN2, DSEL, SORT1, SRP68, HES1, ZNRF3, POLR3F, MYNN, MARCHF6, TRAM1, SMURF2, GABPB2, RHOQ
